Vaccinia virus dUTPase (gene: F2L)
Homo sapiens, Enrichr library Virus-Host PPI P-HIPSTer 2020

Set type: human proteins that interact, or are predicted to interact, with a virus or viral protein
Resource: http://phipster.org/

Genes (18):
- DUT (deoxyuridine triphosphatase)
- EP300 (EP300 lysine acetyltransferase)
- ERVK-9 (endogenous retrovirus group K member 9)
- FN1 (fibronectin 1)
- GRB2 (growth factor receptor bound protein 2)
- ITGA4 (integrin subunit alpha 4)
- SFN (stratifin)
- SRC (SRC proto-oncogene, non-receptor tyrosine kinase)
- STAT1 (signal transducer and activator of transcription 1)
- STAT3 (signal transducer and activator of transcription 3)
- VCAM1 (vascular cell adhesion molecule 1)
- VHL (von Hippel-Lindau tumor suppressor)
- YWHAB (tyrosine 3-monooxygenase/tryptophan 5-monooxygenase activation protein beta)
- YWHAE (tyrosine 3-monooxygenase/tryptophan 5-monooxygenase activation protein epsilon)
- YWHAG (tyrosine 3-monooxygenase/tryptophan 5-monooxygenase activation protein gamma)
- YWHAH (tyrosine 3-monooxygenase/tryptophan 5-monooxygenase activation protein eta)
- YWHAQ (tyrosine 3-monooxygenase/tryptophan 5-monooxygenase activation protein theta)
- YWHAZ (tyrosine 3-monooxygenase/tryptophan 5-monooxygenase activation protein zeta)
